Organism: Homo sapiens
Source: Harmonizome dataset GeneSigDB Published Gene Signatures
Set type: PubMedID
Association: gene-PubMedID associations by PubMedID of publication reporting gene signature
Measurement: association by data aggregation

Genes (26):
COL1A2 FLNA LGALS1 DUSP3 PPID PROM1 PCK1 ATP1A1 LUM POU2AF1 TYRO3 NID2 WDR1 RSRP1 COL3A1 ITGA1 KRT20 COL5A2 ATG12 PPP1R12A TBCC THBS2 CHIT1 COL17A1 HRH1
GPX2

Gene set: 16585155-Table1
Study: PMID:16585155
Link: http://genesigdb.org/genesigdb/signaturedetail.jsp?signatureId=16585155-Table1
